microRNA set: CD69
Species: Homo sapiens
Database: miEAA, NPInter mature

microRNAs (57):
hsa-miR-183-3p, hsa-miR-335-3p, hsa-miR-181d-5p, hsa-miR-19b-1-5p, hsa-miR-299-3p, hsa-miR-3163, hsa-miR-340-3p, hsa-miR-548d-3p, hsa-miR-301a-3p, hsa-miR-374b-3p, hsa-miR-2115-3p, hsa-miR-151a-3p, hsa-miR-301b-3p, hsa-miR-2278, hsa-miR-19a-3p, hsa-miR-325, hsa-miR-543, hsa-miR-103a-2-5p, hsa-miR-526b-3p, hsa-miR-1324, hsa-miR-374a-3p, hsa-miR-140-3p, hsa-miR-130b-3p, hsa-miR-424-3p, hsa-miR-4295,
hsa-miR-181c-3p, hsa-miR-130a-3p, hsa-miR-618, hsa-miR-3666, hsa-miR-15b-3p, hsa-miR-195-3p, hsa-miR-634, hsa-miR-6838-5p, hsa-miR-16-1-3p, hsa-miR-454-3p, hsa-miR-888-3p, hsa-miR-1912-3p, hsa-miR-577, hsa-miR-641, hsa-miR-15a-3p, hsa-miR-105-3p, hsa-miR-624-3p, hsa-miR-4262, hsa-miR-4282, hsa-miR-7-2-3p, hsa-miR-633, hsa-miR-181a-3p, hsa-miR-181b-5p, hsa-miR-1200, hsa-miR-628-3p,
hsa-miR-107, hsa-miR-92a-1-5p, hsa-miR-3194-5p, hsa-miR-181a-2-3p, hsa-miR-497-3p, hsa-miR-202-3p, hsa-miR-338-3p
